# Six-hairpin glycosidase

Organism: Homo sapiens
Source: Harmonizome dataset InterPro Predicted Protein Domain Annotations
Set type: protein domain
Association: protein-protein domain associations by sequence similarity to domain signatures
Measurement: association by computational motif search

Genes (8):
LANCL1 LANCL2 LANCL3 PGGHG PHKA1 PHKA2 RENBP SPATA20

Link: https://www.ebi.ac.uk/interpro/entry/IPR012341
